Organism: Homo sapiens
Source: MSigDB 2026.2.Hs, WikiPathways

Members (6):
- CYP1B1 (cytochrome P450 family 1 subfamily B member 1)
- MSRB3 (methionine sulfoxide reductase B3)
- MSRB2 (methionine sulfoxide reductase B2)
- CYP1A2 (cytochrome P450 family 1 subfamily A member 2)
- FMO3 (flavin containing dimethylaniline monoxygenase 3)
- MSRA (methionine sulfoxide reductase A)

Gene set: WP_SULINDAC_METABOLIC_PATHWAY
Sulindac metabolic pathway
Exact source: WP2542
